Organism: Xenopus laevis
Source: Gene Ontology annotations
Aspect: molecular function
Evidence codes: IEA electronic annotation

Genes annotated directly (1):
- nsd3.L (nuclear receptor binding SET domain protein 3 L homeolog): enables, IEA

GO term: histone H3K27 dimethyltransferase activity
Catalysis of the reaction: L-lysyl27-[histone H3] + 2 S-adenosyl-L-methionine = 2 H+ + N6,N6-dimethyl-L-lysyl27-[histone H3] + 2 S-adenosyl-L-homocysteine. This reaction is the successive addition of two methyl groups to the unmethylated lysine residue at position 27 of histone H3, producing histone H3K27me2.
Identifier: GO:0140952
Synonyms: histone H3-K27 dimethylase activity; histone H3K27 dimethylase activity; histone H3K27 mono/dimethylase activity; histone lysine N-dimethyltransferase activity (H3-K27 specific)
Parent terms: is a histone H3K27 methyltransferase activity
